Disease: X-linked female-restricted neurodegenerative disorder with Parkinsonism and cognitive impairment
Species: Rattus norvegicus
Database: Rat Genome Database disease ontology annotations
Description: A Parkinsonism that occurs in females characterized by progressive parkinsonism movement abnormalities associated with variable cognitive impairment and/or psychiatric abnormalities that has material basis in heterozygous mutation in the SLC9A6 gene on chromosome Xq26.
Identifier: DOID:0070827
Synonyms: NDPACX; neurodegenerative disorder, X-linked, female-restricted, with parkinsonism and cognitive impairment
Parent terms: is a X-linked dominant disease; is a Parkinsonism; is a neurodegenerative disease; is a cognitive disorder
Evidence codes: ISO sequence orthology

Genes annotated directly (1):
- Slc9a6 (solute carrier family 9 member A6): ISO from ClinVar; ISO from OMIM
